hsa-miR-377-5p
Homo sapiens, DIANA-TarBase v9

Targets supported by HITS-CLIP (1283):
PLXNA4, ATP7A, RND2, PELP1, PSMD2, SF3A1, NUP214, U2AF2, TXNDC9, CTXN3, LDLRAD3, ASAH1, PAN3, URM1, AP1AR, ZNF587B, LRRN1, TYRO3, POU3F2, SGTA, MLEC, GTF2H2C, SYNE1, CAB39, DUSP1,
ENSG00000272897, SS18, ZKSCAN4, ELAPOR2, SRR, PUM1, CTSD, PLA2G6, CALM1, RAPGEF1, TP53BP1, DYNC1H1, ADD3, PTEN, PPP2R2C, ENSG00000288683, ATRN, SCYL1, GSPT1, CPD, POMK, NFIC, GPD2, MAN2A1, RGS17,
PSMD14, CLIC4, UNC13B, R3HDM1, TAF4, AKAP8L, ZMIZ1, MCOLN1, UPF2, ANXA1, NCKAP5L, ANKRD54, DST, PURB, KDM6A, MTF1, LRRC7, FAM117B, PLPPR4, TANC2, RETREG3, INPP5A, ZBTB39, CDH10, UBR2,
PFKM, FAM114A1, WDR7, RBM15B, MTCH1, ZBTB16, FOCAD, SETD2, ATP8A1, IDUA, LTBP3, CSMD2, ST18, CEP126, FBXL17, PCDHGB3, ABCC5, WSCD2, ADGRA3, SMG1, FBXW7, ATP2B3, GPR158, TLK1, PSMB6,
PHLPP1, VEZT, FRMPD3, UBALD1, FN1, ITGAV, MRPS27, VEGFA, PARN, DLG1, PSMC2, SLC38A1, AHSA1, TCP1, CDC27, COG4, SCYL2, KBTBD3, IQGAP1, ARHGAP31, BOD1L1, ARHGAP21, MAPK8, PTPRZ1, ALDH4A1,
ATP1B2, MAP1B, RBM26, GAA, WAPL, PCDHGC4, DAGLA, ARNT2, VPS45, JUP, SCFD2, PYGM, NUP153, BAG4, SLAIN1, RPS19, VCP, ATG7, MBTPS1, PLPPR5, ST8SIA3, CAMSAP2, IL6ST, SRGAP3, GRIA2,
GPATCH11, DMXL1, NR1D2, METAP2, YWHAQ, USP9Y, ADNP, WWP1, RAB31, SMARCC2, CNNM4, HS6ST3, PCOLCE, HIVEP3, MED13, NAP1L3, PPP1R9B, PPM1K, NOL4L, PDE7A, ARHGEF28, GFOD1, SYNJ2, NAGA, LRRC57,
USP37, GAREM1, WDR47, SOBP, CHERP, SF3B1, ATIC, TACC2, JAK2, PLXND1, SPON1, KLHL12, FMR1, MYOF, VWF, KMT2D, PTDSS1, CACNB4, KAT6A, PTPN1, CELF6, UBA3, LAMC1, CLIP4, EGR1,
LRP1B, RUSC1, SLC35F1, RANBP2, ENSG00000258830, DNAJC5, GLG1, RAB10, ARHGEF10L, PICALM, AKIRIN2, PER1, RNF214, DDX17, TMEM196, SKIC2, NUP205, MDN1, NUP107, UROD, LRIF1, MXI1, LRRFIP1, MPPED1, BICD1,
AAK1, ASPA, HIC2, NIN, NUP133, IARS2, NFKBIL1, SFMBT1, KCNG1, SORT1, EGFR, SH3PXD2A, UQCRC1, HAPSTR1, ZDHHC17, NACC2, FZD3, L1CAM, ELMO1, RFTN2, ADARB1, ASCC3, SRF, NOMO1, SERPINA3,
JPH4, SEC24B, FARP1, NUB1, ZER1, NOB1, TNC, INO80D, IQCJ-SCHIP1, GLT8D1, C1QC, MEF2A, CSMD1, SYNPO2, MSI2, RNF113A, PCDHGC5, OXR1, CAMTA1, SYN1, PCDHGB4, DUSP7, NUDT17, SZT2, MBTD1,
PPP4R4, COL14A1, SEC31A, DOK6, SNX12, EEF2, RNF220, LANCL1, BCAS1, GTF3C1, FKBP9, MAP3K7, DSCAM, KDM4B, UBA1, AHCYL2, TLR8, PAN2, ASH1L, CEMIP, ENSG00000288725, DHX36, PCGF6, TUBGCP3, TTLL12,
SCAF11, MAPRE3, MAP2K1, TFIP11, GPHN, BPTF, C2CD5, SAAL1, PCDHGB2, ENSG00000285953, NWD2, ODC1, PIP5K1C, AKAP6, PRAF2, ABI3BP, TRIM3, GBF1, TMEM38A, TRAF4, RPS6KB1, RAB3GAP1, ZFR, PRPS2, CEP170,
PPME1, ENSG00000282278, PCDHGA7, RILPL1, MAPKAPK2, NPEPPS, ZFP91-CNTF, DLGAP4, COPA, USP5, TRMT112, CPEB1, WWC1, PTGS2, TTC3, PPP2R2B, INSR, ELOVL5, NUFIP2, ATG2B, TNR, KCNK12, SLC4A7, FBXL16, LRCH2,
ACSS2, SLC7A8, DGCR2, RIN2, PNLIPRP1, RYR2, SLIT1, EPHB2, MIDN, RTF1, ZFYVE16, SV2B, DGKG, FAM135B, SEH1L, ENSG00000281938, PPT1, NUP160, RNF10, FAM171A2, SPOCK3, PIGU, SPIN1, TMEM63B, PHC3,
YWHAE, LEMD3, ABCG2, G6PC2, DOP1A, IDH3G, SLC7A14, PTK2B, ZFP91, FBXO21, COP1, CACTIN, UGGT1, PPP1R37, KCNJ9, BAZ2B, PLCB1, RPL34, ACLY, TSC1, ENOX1, ATL3, GID4, LNX2, AUP1,
PDLIM3, ZC3H6, PFKFB2, TPP1, RINT1, TNFSF15, ILK, TMEM231, TRIM9, RPS6KA6, SALL2, ST8SIA5, ELF2, TTBK2, ABCA3, TNPO2, NONO, PCDHGA10, COBL, UBE3A, CCDC28A, PTPRT, TIMP3, SEC61A1, UQCRB,
ADIPOR2, TAF15, YEATS2, LNPEP, RPL10A, YIPF5, ECH1, YME1L1, MRPL23, SIN3A, KALRN, COXFA4, CAPN1, G3BP2, HERC2, OGFRL1, MOCS1, QKI, NTRK2, PITPNM2, TMEM200A, SORBS1, PHYHIPL, PAK2, NDRG3,
DPP6, MAN2A2, NLGN1, EDEM2, UBE3B, KIF1B, SLC17A7, JADE3, ARHGEF4, PRMT7, SMARCA2, ANKRD28, SLC4A10, RXFP3, RPRD2, CACYBP, SCN1A, ABI2, CSNK1A1, TOPORS, ARHGAP5, RC3H1, YTHDF3, RALGAPA2, CORO7,
RRBP1, SLC25A6, JAK1, ZNRF3, SEC16A, FBXW11, GPR27, PDGFRB, ALAD, NR3C1, MED29, DHPS, FDFT1, RPN2, ECPAS, ERBB4, SLC27A1, SREBF2, DYRK1A, NBAS, INTS8, ATP2A2, TCF4, ROBO4, SUOX,
QTRT1, TMOD2, AIRIM, ZCCHC8, HERC1, SIDT2, UBE2D2, PRKAR1B, CSRNP3, PRP4K, UQCRFS1, SLC23A2, KCTD3, NOLC1, DBN1, SLC44A5, DVL2, TENT5C, PCDHGA2, NDRG1, BLTP1, MON2, SYT11, KPNA5, POM121C,
ENSG00000285942, ATP6AP1, PCDH17, SRRM4, GCC2, APOD, PLXNB1, TRIL, PPIL3, MRPS5, CLVS2, TGM2, PEX5L, ADAMTS4, ARID5B, SUPT16H, BRD1, PCYT2, ARPC5, KIF5C, BTBD7, FAM120A, HM13, FCHSD2, PCDHGB5,
KTN1, DCAF12, DLC1, AMPD2, SPTBN2, MTMR2, PGAP4, SCARA3, BCAR1, LAMTOR2, RPL36AL, CBX6, HLA-DRB1, ARL6IP5, C1orf56, PLCXD1, AGO2, RPS17, C11orf87, OLFM3, LAMA2, SRSF8, DNM3, MTCL2, KAT14,
PAK3, PCDH11X, KCNAB2, KIAA1549, CLASP2, DLG3, CAND1, SDCCAG8, MAP2K4, GRM5, NBEAL1, PCDHGB7, SOS2, DDOST, CSDE1, GAPVD1, AP2B1, PCDHGA12, CUEDC2, SLC32A1, POLD2, ARHGAP1, SYNPR, SCAP, ABCC9,
PHC2, AZI2, TSPYL4, RC3H2, HSPH1, ATRX, BMERB1, PPP1R10, PURA, SERPINB1, ROCK2, LRRC8B, ADGRL1, CD44, ASAP1, PIP4P2, DTX3L, ATP6V1C1, PCDHGB1, RBFOX2, PAFAH1B1, SEC24C, BCL6, XPO6, LRRTM4,
FAT3, CITED2, RTN3, PCDHGA4, MED19, MAPRE2, ZHX2, PBRM1, BACE1, HEATR1, ECE1, KLHL15, USP14, DCUN1D1, XBP1, TOP1, PIK3CA, ENAH, PRKDC, UBTF, UBE3C, ENSG00000289027, POLR3A, VPS13B, GSTP1,
SBNO1, ACBD5, SCAMP1, PREP, UNC13C, NCOR1, MTX3, TOX2, LRP1, INTS5, SORCS1, DHRS7B, TMEM59, ADGRG6, LDLRAP1, ZNF292, BRSK1, CCPG1, CHD1L, PPP2R5A, DDB1, RPL11, ADAMTSL1, PCDHGA8, PKD1,
USP32, IL17RC, EMC1, ENSG00000260092, LRFN2, SLC7A5, LRP4, CAPRIN2, ZCCHC14, AFF4, MYO1B, SLC24A2, BAZ2A, PTBP1, GRIN2A, CYLD, ENTREP1, IARS1, TNFAIP3, KLF3, PCDHGA6, SCAI, PREX2, FLVCR1, EPHA7,
ATXN1, CNTN1, SHANK1, KPNA3, CAMTA2, TMPO, MIEF2, SLC6A15, ENSG00000273025, TENM2, ANXA11, BTBD6, CP, PCLO, SIPA1L1, HTR2A, RGS7BP, RAD54L2, STC1, LSG1, MARK3, RPS2, SYT16, KLHL24, PLEC,
LRIG1, ANKH, HEG1, PLOD3, UQCRC2, R3HDM2, PITPNM3, CRYM, EHMT2, CEP350, KCNMA1, RANBP9, ZNF451, PTPMT1, ZMAT5, KIF5B, TNS1, TTYH3, CAMK1G, ESD, EIF5A2, STAG1, NEO1, ADGRF5, ENY2,
ARHGEF3, CSRNP2, RPS6KA5, VIM, BAIAP2, MOGS, SSBP2, DOCK1, CCT4, HRH3, SETD5, PARVA, OSTM1, MINDY1, MAN1C1, TECPR1, LRP8, C6orf52, NRDC, GTF2A1, NF1, ZMYM4, SPCS2, EBF4, VEZF1,
APC, WDR26, OSBPL6, TM6SF1, PLBD2, SYNRG, CA8, ENSG00000289685, TRAPPC14, RPAP1, ELAVL4, PAPOLA, AGL, CACNA1B, PEAK1, BMPR2, MYO9B, APMAP, USP9X, MCTP1, MED16, CTSF, SNAP91, NISCH, RYR3,
ADSS2, UBR4, MYCBP2, MDM2, SPTBN1, SEMA6B, DOCK9, MAP6, AKAP5, RABGAP1, MARCKSL1, WNK1, MFAP4, SEC13, RTL6, ACKR3, ARHGAP12, HECTD1, RASGRP1, EXOSC10, AP2A1, ANK2, SLC25A44, EEFSEC, NCAM2,
EMSY, ENSG00000250644, ZCCHC24, MPDZ, KCNH1, AP3M1, STRN4, PNP, NUAK1, CTNNAL1, PKP4, FBXW2, GNG12, ALS2, TRIO, ANKRD12, IQSEC1, AP5M1, SLC1A1, PFKFB3, SNX33, FAM131A, NBEA, GPR37L1, ARPC4-TTLL3,
ZYG11B, CETN2, NCAM1, DOCK4, TTLL11, PLRG1, MED12, HPCA, FBXO11, EIF3L, MMRN2, PPP2R2A, DAAM2, MADD, ASXL2, ARHGAP6, TRIAP1, NOVA1, ENSG00000273259, KRTCAP2, LAMP1, SUPT6H, PCDHGA11, PTPRG, KDM1A,
PARP2, CASK, PRKCB, CCDC184, TRMT11, RASGEF1A, CSNK1E, DUSP3, KPNA1, RUSC2, LOXHD1, ENSG00000282218, ANGPTL4, NIBAN2, LUZP1, FIP1L1, CADPS, SRGAP1, MAP4K5, KMT2A, TARS3, BBS2, ENSG00000285589, KMT2C, GSN,
ABCA2, RFC1, PAPOLG, MRTFA, GUCY1B1, UTP3, BTN3A1, DRD1, RBM14, IFT38, HLA-DRB5, SIRT2, HIVEP2, DHX9, SETDB1, PSMB2, GATC, NFS1, GATAD2B, CDKL2, DCTN4, ZMYM2, DIP2C, EPN1, MAPK1,
TRMT1L, STAM, ENSG00000273088, ARF1, HNRNPUL1, ARHGEF12, EP300, PET117, SF3B3, POLR2K, NDRG2, CNOT1, SMARCA4, EPS15, KIF13A, PTPRO, PDE3A, STK36, SLC35C1, HIF1A, TRPV2, HSP90B1, ELK4, HUWE1, TMEM145,
ATP9A, PRKCA, CCT2, MAN2B2, ATRNL1, EPB41L2, NSA2, D2HGDH, YTHDF1, ADGRL4, ZBTB20, HLCS, EVI5L, TUBA8, EFTUD2, PDE4D, HSPA2, PTPN23, VAPA, SESN3, ARFGEF3, ATF7-NPFF, CALD1, NT5DC3, CLMN,
PLEKHA3, KDM2A, ZNF142, PIAS1, PCDHGA3, SETX, VCPIP1, SPATS2L, RAB2A, GRIN2B, CDC23, FBXO31, MAP2, RFX7, ZDHHC18, MAP7D1, MYO5A, XPO4, MCCC1, VPS41, PCDHGC3, ARHGAP29, DAPK1, KCNQ5, UBE2H,
ANOS1, ANLN, ZBED8, STX7, PPP2R3A, DPH7, RAB11FIP4, NYAP2, HMG20A, VPS13A, FOS, MAP3K9, TFB1M, ARAP3, TNFRSF21, VPS54, EIF2AK3, CNTN4, PPFIA2, VPS13C, GFOD2, USP33, TBC1D4, CIAO1, ZBTB18,
ENSG00000260836, ZNF608, WDR46, KIAA1217, MSMO1, TMC6, NNT, PPP6R3, ZNF281, RAPGEF2, ATXN7, PTK2, SRRM2, NEMF, TBL1XR1, MKRN1, VPS39, MYH9, GRIK3, LSM14A, SYNE2, MYO15A, ZMYM3, MAP3K2, RAB11B,
DOT1L, FRY, IPO5, DNM1L, SPPL2A, NOMO3, CEP78, PRR16, GPRC5B, SEC24A, SORCS2, SLITRK2, APP, CSGALNACT1, TRIM26, CLSTN2, ARID2, GDE1, CPAP, MAST3, GALC, PPARD, TMTC4, CPSF2, LIG4,
GUCY1A2, GAB1, FARS2, ADGRG1, KIF21B, ZNFX1, PDCD2, DAG1, HIGD2A, CORO7-PAM16, OGDH, NCS1, USP10, PSME4, CACNG7, PANK3, PLAGL2, INPP4B, ZCCHC10, SPAST, RASA1, TCF7L1, CPSF6, ATF6B, ITGB5,
ATF4, HIPK2, FASN, ENC1, CAPRIN1, PCDH18, MT-ND1, CLIP1, NIPA2, KAT2B, WASHC5, BCL2L13, BBS7, ARL8A, APBB1, KDM2B, RBM15, KHSRP, GLUL, BCLAF3, MRM3, UBE2O, COX7C, ERBIN, TRANK1,
PCDHGA9, CCNL2, PRRC2B, TSC2, CTBP1, INA, TIA1, MANEAL, UBAP2, AGFG2, PCDHGA5, PLCG1, ENSG00000260729, ZDHHC7, ZNF385A, FAM171B, JMY, ATF7, IGSF9B, TMEM205, NCKIPSD, SAT1, RIOK2, EFNA5, SCN3A,
TTLL7, SLC6A17, C2CD2L, REEP3, RANBP6, PCDHGA1, ZBTB12, DCAF6, PEX1, GPAA1, CBX3, FOXK2, ENO2, PLD5, PCDHGB6, BCORL1, TNPO1, ADAM10, OSBP2, TFPT, KIF3A, FGFR1, NPTX1, PTPN9, TRPC5,
TENT4A, CPEB4, NAA25, SNX16, SEC22A, ZNF704, KIF3C, DNAJC14, NFE2L1, KCNN2, TPTEP2-CSNK1E, APBA2, ZNF827, FIG4, DIP2A, MAP3K5, DNM2, SYNGAP1, CCT7, SLC9A8, DHX37, STAU2, P4HTM, SIRT3, ZXDC,
MIER3, EOGT, PTPRR, ANO3, CSTB, SERPINH1, MAP1A, PCDH19, KRIT1, ATP6V1A, IGF2R, TM9SF2, TP53INP2, TNRC6B, ENSG00000288550, GRIN2C, MAPRE1, TNRC6C, SVOP, SCOC, NTRK3, HSPD1, MAML1, TMPPE, FNDC3A,
EFNB2, GNAQ, STAT3, TEX10, SLK, SOX9, SENP6, TIMM23, EPB41L1, NET1, CAMK2G, MLLT1, ZNF431, FGF2, TTC7B, SFSWAP, SLC30A6, UBR5, CLIP2, ANXA7, PECAM1, SLC25A4, PCYOX1, TMLHE, LRRC24,
ERC2, MTX1, MT-ND5, SEMA6A, MARK1, FTSJ3, MYOM2, NFIX, CHRM3, ABHD2, GABRB3, NFRKB, SACS, KIF1A, MPRIP, DCP2, CREG1, MRPL3, PREX1, PRUNE2, LSR, ARHGAP35, GLCCI1, ZNF384, ZFHX2,
TMEM108, CDC42BPB, FBXO28, BSN, CEP41, HECTD4, NCOA1, ENDOD1
